Organism: Caenorhabditis elegans
Source: Alliance of Genome Resources disease annotations
Evidence codes: IEA electronic annotation

Associated genes (1):
- msh-5 (MutS protein homolog 5): implicated via orthology, IEA based on MSH5 (Hsa), Msh5 (Mmu)

Disease: primary ovarian insufficiency 13
A primary ovarian insufficiency that has material basis in homozygous mutation in the MSH5 gene on chromosome 6p21.
Identifier: DOID:0080870
Synonyms: POF13; premature ovarian failure 13
Parent terms: is a autosomal recessive disease; is a primary ovarian insufficiency
